Organism: Rattus norvegicus
Source: Rat Genome Database disease ontology annotations
Evidence codes: ISO sequence orthology

Genes annotated directly (1):
- Cebpe (CCAAT/enhancer binding protein epsilon): ISO from ClinVar; ISO from OMIM

Disease: immunodeficiency 108
A primary immunodeficiency disease that is characterized mainly by autoinflammation, often manifest as onset of recurrent episodes of abdominal pain associated with fever and elevated inflammatory markers around adolescence and that has material basis in homozygous mutation in the CEBPE gene on chromosome 14q11.
Identifier: DOID:0061077
Synonyms: IMD108; immunodeficiency-108 with autoinflammation; Pelger-Huet-like anomaly and episodic fever with abdominal pain
Parent terms: is a autosomal recessive disease; is a primary immunodeficiency disease; is a Fever; is a Abdominal Pain; is a leukocyte disease
